GO term: spliceosomal complex disassembly
Species: Schizosaccharomyces pombe
Database: Gene Ontology annotations
Description: Disassembly of a spliceosomal complex with the ATP-dependent release of the product RNAs, one of which is composed of the joined exons. In cis splicing, the other product is the excised sequence, often a single intron, in a lariat structure.
Identifier: GO:0000390
Synonyms: spliceosome complex disassembly
Parent terms: is a protein-RNA complex disassembly; part of mRNA splicing, via spliceosome
Aspect: biological process
Evidence codes: IBA biological aspect of ancestor; IEA electronic annotation; IGI genetic interaction; IPI physical interaction; ISO sequence orthology

Genes annotated directly (4):
- cwf23 (DNAJ domain protein Cwf23): involved in, IGI with SGD:S000003096 PMID:30467716; IBA
- ntr2 (spliceosome complex disassembly protein Ntr2): involved in, IEA; ISO
- prp43 (ATP-dependent RNA helicase Prp43): involved in, IPI with ntr1 PMID:30467716; IEA
- ntr1 (RNA-binding splicing factor): involved in, IPI with cwf23 PMID:30467716; IEA; IBA
